Adams-Oliver syndrome
Drosophila melanogaster, Alliance of Genome Resources disease annotations

A syndrome characterized by defects of the scalp (aplasia cutis congenita), abnormalities of the fingers, toes, arms and legs.

Identifier: DOID:0060227
Synonyms: absence defect of limbs, scalp, and skull; AOS; aplasia cutis congenita, congenital heart defect, and frontonasal cysts; aplasia cutis congenita with terminal transverse limb defects; aplasia cutis of the scalp; congenital defect of skull and scalp
Parent terms: is a ectodermal dysplasia; is a syndrome; is a scalp dermatosis; is a Congenital Limb Deformities
Child terms with annotated genes: Adams-Oliver syndrome 3 (1)
Evidence codes: IEA electronic annotation

Associated genes (5):
- Delta (delta): implicated via orthology, IEA based on DLL4 (Hsa), Dll4 (Mmu)
- Eogt (EGF-domain O-GlcNAc transferase): implicated via orthology, IEA based on EOGT (Hsa)
- N (Notch): implicated via orthology, IEA based on NOTCH1 (Hsa)
- Su(H) (Suppressor of Hairless): implicated, CEA (Su(H)<T4>) PMID:35951645
- Zir (Zizimin-related): implicated via orthology, IEA based on DOCK6 (Hsa)
